Primaquine
Homo sapiens, Harmonizome dataset CTD Gene-Chemical Interactions

A N-substituted diamine that is pentane-1,4-diamine substituted by a 6-methoxyquinolin-8-yl group at N(4) position. It is a drug used in the treatment of malaria and Pneumocystis pneumonia. (Chemical Entities of Biological Interest Ontology, CHEBI_8405)

Link: http://ctdbase.org/detail.go?type=chem&acc=D011319
Set type: chemical
Association: gene-chemical associations by manual literature curation
Measurement: association by literature curation

Genes (13):
- SLC22A2 (solute carrier family 22 member 2)
- G6PD (glucose-6-phosphate dehydrogenase)
- CYP2E1 (cytochrome P450 family 2 subfamily E member 1)
- CFTR (CF transmembrane conductance regulator)
- AHR (aryl hydrocarbon receptor)
- CYP2B6 (cytochrome P450 family 2 subfamily B member 6)
- CYP1A1 (cytochrome P450 family 1 subfamily A member 1)
- CYP3A4 (cytochrome P450 family 3 subfamily A member 4)
- ABCB11 (ATP binding cassette subfamily B member 11)
- IGH (immunoglobulin heavy locus)
- HBG2 (hemoglobin subunit gamma 2)
- CYP1A2 (cytochrome P450 family 1 subfamily A member 2)
- CYP2D6 (cytochrome P450 family 2 subfamily D member 6 (gene/pseudogene))
